# oxidoreductase activity, acting on the CH-NH2 group of donors, oxygen as acceptor

Organism: Escherichia coli K-12
Source: Gene Ontology annotations
Aspect: molecular function
Evidence codes: IEA electronic annotation

Catalysis of an oxidation-reduction (redox) reaction in which a CH-NH2 group acts as a hydrogen or electron donor and reduces an oxygen molecule.

Genes annotated directly (1):
- tynA (copper-containing amine oxidase): enables, IEA

Further genes annotated to more specific terms (2):
nadB, pdxH

Identifier: GO:0016641
Parent terms: is a oxidoreductase activity, acting on the CH-NH2 group of donors
Child terms with annotated genes: pyridoxamine phosphate oxidase activity (1); monoamine oxidase activity (2)
